HAND2 (heart and neural crest derivatives expressed 2)
Homo sapiens, ChEA3, GTEx co-expression library

Content: the 300 genes whose expression follows the factor's most closely across GTEx samples

Co-expressed genes (299):
HAND2-AS1, LIMS2, CACNA1C, PGM5, ROR2, GJC1, TACR2, CHRM2, BAG2, PPP1R12B, TBC1D1, PDZRN3, FOXP2, SRF, NKX3-2, SMTN, PLA2G2C, ILK, TGFB1I1, TPM1, ATP2B4, MYLK, PTGFRN, KANK2, CNN1,
MRGPRF, HAND1, SYNM, HOXB-AS3, SYDE2, KLHL23, KCNMB1, SLMAP, DHX35, MYOCD, PALLD, RNF150, MYL6, TEAD3, EML1, FBXL22, RBPMS2, PLEKHO1, SPOP, ACTG2, PDLIM7, MAB21L2, SAXO6, SCMH1, PARVA,
EMILIN1, METTL24, CACNA1H, TSPAN2, GUCY1A1, SERTAD4-AS1, NIBAN1, STON1, NT5DC3, FENDRR, CALD1, INAFM2, MYL9, FOXF1, KCNQ4, JPH2, SEMA3A, NRP2, BMPR1A, NME4, MSRB3, PPP1R12C, SORBS1, DES, CBY1,
KCNMA1, VCL, ANTXR2, BTC, HOXB3, MEIS1, DMPK, ACTN1, MYH11, SMIM28, TEAD2, CCDC9B, RAB23, ARHGEF25, SSC5D, SVIL, TSPAN18, RBPMS, GLP2R, HOXB4, DCHS1, RAP1A, TES, ABL1, EPHA7,
LINC01798, TTC23, HOXB2, CCDC69, MXRA7, WWTR1, RAMP1, CSRP1, PPP1R12A, SMC2-DT, FERMT2, PBX3, MAF1, PKIG, PRUNE2, ZEB1, MRGPRF-AS1, RASSF3, ITGA1, SPEG, LINC02268, LRRC3-DT, LMOD1, PRICKLE2, USP3-AS1,
SELENOM, LINC01581, DENND2B, ADAM33, SUPT20HL1, PBX1, DORIP1, SAE1, STON1-GTF2A1L, CCDC102A, HACD1, FZD7, RRP8, LPP, KCNH2, PDE3A, COL6A1, TNRC18, CC2D2A, TNFSF12, PRDM11, SETD1B, NKX2-3, PGM5-AS1, ADAMTSL3,
SEMA3C, LBR, ANGPTL1, GPC4, BMP3, KLHL42, DIP2C, MAMDC2, CAB39L, ANKS1A, MID1, FOXF2, TOR1AIP1, PTBP2, CTF1, CORO1C, DIXDC1, DAPK3, FOXP1, PDZRN4, TSHZ3, ZNF219, GTF2A1L, RRAS, HEPH,
NTSR1, DPYSL3, LINC01797, CACNB2, TLN1, SLC29A1, UBE2Q2, VIP, DPT, FAM20B, SYDE1, ZC4H2, HSPB8, PCDH7, HIF3A, MAP3K20, ANKFY1, PHOX2B, LRRC3, ADH5, MEIS2, TMEM252, PDE5A, KATNAL1, RNF216-IT1,
TIPE1, COMMD6, MYADM, DCP1B, MANBAL, REXO2, JCAD, CZIB, TRIOBP, HOXA2, MARVELD1, TMEM200B, SIX5, ARHGAP10, DVL3, LRCH2, GOLPH3, NRTN, LRIG1, EFEMP2, VEZF1, ARHGEF26, SYNPO2, VIPR2, IL11RA,
DDR2, CPXM2, LZTS2, HS1BP3, ITGA7, TSPAN11, COL24A1, PDLIM4, DIP2C-AS1, COL6A2, NEK9, TRMT61A, GEM, ARMC9, RTL3, AFAP1, UNC45A, CUEDC1, NTN1, PCSK7, A2M-AS1, LINC01278, FBXO30, PNCK, LINC01475,
LINC01799, LAMB2, NXN, ENAH, TPCN2, BCL9, ADCY5, ZNF208, KITLG, NFATC4, CDK8, PTMS, EHBP1L1, C8orf88, IGSF9B, WLS, CHMP3, CUX1, REEP1, RANBP3, RNASEH2C, RNF216, TTC28-AS1, MUS81, POPDC2,
ADAMTS9-AS1, BOC, IRAG1, DAND5, ADRB3, TPM2, SH3BGRL, FAT4, KIF7, CD27-AS1, INPP5A, HOXA3, HSPG2, ATF4, TAB2, OPN1SW, F2RL2, FLNA, HMCN2, CHRM3, USP12, PYGB, PACERR, MASP1
